# Microphthalmia MP:0001297

Organism: Mus musculus
Source: Enrichr library MGI Mammalian Phenotype Level 4 2024
Set type: genes associated with a phenotype
Resource: http://www.informatics.jax.org/

Genes (335):
Abhd11, Abhd17c, Abi2, Acot1, Actg1, Acvr2a, Adam17, Adamts6, Adsl, Aff4, Agps, Akap13, Aldh1a3, Alkbh1, Aloxe3, Alx1, Ambn, Amn, Amt, Anapc15, Ap1s2, Apbb2, Arhgap35, Asphd1, Asxl1,
Atf4, Atmin, Atox1, Axin2, B9d1, Bbs1, Bex3, Bmi1, Bmp4, Bmp7, Bmper, Brd4, Btbd7, C1qtnf1, C1qtnf12, Cand1, Cap2, Capn15, Casp3, Cbs, Cc2d2a, Ccbe1, Ccdc186, Ccdc198, Cdh10,
Cdk4, Cdk5rap2, Cdkn2a, Cds1, Cep135, Cep97, Chrna3, Chrnd, Chst2, Chsy1, Chuk, Clcn1, Clcn6, Cldn12, Cnnm2, Cnpy4, Cntrl, Col4a1, Col4a2, Cox6b1, Crim1, Crkl, Cryaa, Cryab, Cryba1,
Crybb2, Cryga, Crygc, Crygd, Ctnnb1, Cwc22, Cxcr4, Dhcr7, Dhrs3, Dlg5, Dlgap1, Dnah11, Dnajc5g, Dnm1, Dnm2, Dnmt3b, Dync1li1, Dync2i2, Dynll1, Dzip1l, Eef1d, Egfr, Ehd1, Ep300, Ercc2,
Extl3, Fam53a, Fanca, Fancd2, Fanci, Fat1, Ffar3, Fgd1, Fgf10, Fgfr1op2, Fign, Fkbp8, Foxc1, Foxe3, Foxn3, Fras1, Frem1, Frem2, Frs2, Fsd2, Ftx, Fuz, Gabpa, Gas1, Gins4,
Gipc3, Gja8, Gje1, Gli3, Gna15, Gne, Gnpat, Gp2, Gpatch3, Grip1, Grm3, Grtp1, Gsdma, Hacd1, Hacd3, Hectd1, Hesx1, Hhat, Hip1, Hmox1, Hmx1, Hsf4, Hspg2, Ift54, Inpp5e,
Ints15, Intu, Jag1, Kat6b, Katnb1, Kbtbd12, Kdg4, Kif7, Kirrel1, Klk13, Krt14, Lama5, Lgr4, Lhfpl6, Lim2, Tbx1, Lmx1b, Lrp1, Lrp2, Lrp6, Luc7l, Mab21l1, Mab21l2, Maf, Map3k1,
Mbd6, Mcl1, Mcph1, Mcts1, Med13l, Megf8, Meis1, Meis3, Mfsd2a, Mical2, Mink1, Mip, Mitf, Mks1, Mllt10, Mmachc, Morc4, Msx2, Mtf1, Mthfd2, Mvk, Myb, Myo10, Naa10, Nalcn,
Nat1, Nav3, Ndst1, Nectin1, Nectin3, Nf1, Nkiras1, Nmnat2, Nosip, Notch2, Nprl2, Oprl1, Id3, Otx2, Pah, Parp1, Pax6, Pcbd1, Pccb, Pcgf3, Pcnt, Pdcd6ip, Pdcd7, Pde11a, Pdgfb,
Pdk2, Pex19, Pex6, Pfas, Pgap1, Pgap2, Phgdh, Pign, Pigv, Pitx2, Pitx3, Pja1, Pla2g2f, Plcb1, Pnkp, Pole2, Ppia, Ppp1r13l, Prcp, Prdm4, Rax, Psph, Ptp4a1, Pxdn, Pygo2,
Qsox1, Rab11fip2, Rab18, Rac1, Ranbp1, Rb1cc1, Rbbp4, Rbm22, Dsc1, Rela, Rere, Rexo1, Rnf168, Rpgrip1l, Rps7, Rtl5, Ryk, Scrib, Sfmbt2, Sfn, Shh, Shroom3, Sipa1l3, Sirt1, Slc12a5,
Slc40a1, Slc4a8, Slit2, Smoc1, Snai2, Snx3, Sox1, Sox11, Sox14, Sox2, Spns2, Sppl3, Spred3, Sptan1, Ssr1, Stag1, Stim1, Stk35, Stra6, Szt2, Tacstd2, Tbc1d32, Tbr1, Tbx3, Tcf21,
Tctn1, Tctn2, Tdo2, Tgfa, Tgfbr3, Thbs1, Tkt, Tmem107, Tmem209, Tmem231, Top2a, TP53BP2, Tprg1, Trak2, Trappc10, Trpm3, Twsg1, Ubr2, Ufsp2, Ugt1a6a, Vangl2, Vax2, Vcan, Vps26c, Vsx2,
Vwc2l, Wdr62, Xpo1, Xpo4, Xpo5, Zbed3, Zc3h11a, Zc3h4, Zic5, Zscan10
